Organism: Homo sapiens
Source: Enrichr library Enrichr Users Contributed Lists 2020
Set type: gene lists contributed by users
Resource: https://maayanlab.cloud/Enrichr

Genes (367):
AASDH, ABCC10, ABCC5, ACD, ACTB, ACTN4, ADGRL2, AKAP6, ALDH16A1, ALDH3A2, ANAPC16, ANKRD10, ANKRD37, AP1G1, AP2B1, ARHGAP39, ARHGEF28, ARPC1A, ASCC1, ASPNAT, ASTN2, ATAD1, ATG4D, ATXN7L3B, B3GALNT2,
BIRC2, BRD2, BSDC1, CALM1, CAMSAP2, CAMTA1, CASZ1, CBY1, CC2D1B, CCDC166, CCDC171, CCDC43, CCDC62, CCNA2, CDC42, CDK10, CDK13, CDPF1, CDT1, CEBPZOS, CEP120, CEP128, CHD7, CHERP, CHRAC1,
CIRBP, CKS2, CLCN4, CLCN5, CLEC11A, CLIP3, CLP1, CLPTM1L, CMC1, CNOT8, CRKL, CTNNA2, CTNNA3, CWC25, D2HGDH, DAGLB, DBNL, DDIT4, DDRGK1, DENND6A, DGUOK, DISP2, DLGAP4, DNAJA1, DNM3,
DPF2, DRG1, EAPP, EEF2, EIF1, EIF2B3, EIF3A, EIF3H, EIF4G2, ERCC6, ESRRG, ESYT2, ETFDH, ETS2, EXOSC8, EZH2, FAM120A, FAM13B, FAM222B, FASTKD4, FBL, FBXO15, FCHSD2, FKBP3, FTX,
FUS, GDPD1, GFPT1, GIT2, GMCL1, GMCL2, GPBP1L1, HDAC2, HEG1, HERC1, HES6, HEXIM1, HGSNAT, HINFP, HINT1, HMCN1, HNRNPA1, HNRNPA1L2, HNRNPA1L3, HNRNPDL, HNRNPH1, HNRNPM, HNRNPUL2, HOMER1, HSF1,
HSP90AA1, HSP90AA4P, IL31RA, IMMT, ING1, INPP5F, INSIG1, INTS11, INTS13, IQCC, ITFG2, ITPKB, JAZF1, JOSD1, JPT1, JUND, KATNAL1, KBTBD12, KBTBD2, KCNQ5, KIRREL3, KLHDC10, KLHL27, KPNA1, LARS2,
LCMT2, LRBA, LRRC24, LYST, MACROD2, MAGI1, MAML3, MANF, MAP1LC3B, MAP1LC3B2, MAP2K2, MAPKAP1, MAPRE2, MBD3, MCOLN1, MCPH1, ME2, METTL13, METTL21A, MIS18A, MMAA, MPHOSPH9, MRPL12, MRPL41, MRPL48,
MRPL9, MSRA, MYBBP1A, MYCBP2, MYL6, MYNN, MYO5A, NABP1, NANP, NAV2, NBEA, NCAN, NCK1, NDEL1, NDUFA6, NDUFAF3, NDUFB6, NFU1, NFX1, NKAIN3, NOP56, NRF1, NUFIP2, NUP214, P4HA1,
PAFAH1B1, PAN3, PARK7, PATZ1, PAXIP1, PCED1A, PCIF1, PCMT1, PCMTD1, PDIK1L, PEG13, PGRMC2, PIM3, PIP5K1B, PITHD1, PITPNM3, PLD3, PLEKHJ1, PLK2, POLE4, POLR2A, POMT1, PPAN, PPAN-P2RY11, PPIA,
PPIB, PPIL4, PPP1R3E, PPP1R8, PRDM2, PRKCA, PRPF3, PRPF38B, PSAP, PSMD5, PTMA, RAB33B, RAB3GAP2, RAB6A, RAB6C, RAB6D, RABGGTB, RAF1, RAN, RBM14, RBM14-RBM4, RBM33, RBM4B, RBMS3, RDM1,
REXO4, RFESD, RFXAP, RIMBP2, RMND5B, RNF130, RPL10A, RPL18, RPL3, RPL5, RPL7A, RPRD2, RPS12, RPS9, RRP1B, RSRP1, SAYSD1, SCHIP1, SDCCAG8, SDE2, SELENOT, SERPINI1, SETD4, SF1, SFT2D3,
SGF29, SLC25A4, SLC35D1, SLC38A12, SLC8A3, SLTM, SMARCC1, SMG5, SMO, SNAPC3, SNHG8, SNX29, SNX29P2, SOX4, SPAST, SPECC1L, SPG11, SPG7, SPPL3, SRPK1, SRRM4, SRSF1, SRSF2, SRSF5, SRSF7,
SSH2, ST8SIA1, SULT4A1, TAF12, TAF13, TASP1, TBC1D22A, TBC1D5, TCF4, TECPR1, TEKTL1, TEX14, THAP7, THRB, TMCO1, TMED9, TMEM109, TMSB10, TMX1, TNRC6C, TPM1, TRA2B, TRAPPC5, TRAPPC9, TRIM32,
TRIM39, TRMO, TRMT112, TTC17, TTLL12, TTLL5, TVP23A, UBA52, UBB, UBE2G1, UBE2S, UBQLN1, UBXN7, ULK2, ULK4, UQCC2, URGCP, USP10, USP36, USP8, USPL1, VARS2, VCPKMT, VDAC1, VDAC3,
VPS37C, WASHC4, WASL, WDR45B, WWOX, YARS2, YEATS4, YWHAG, YWHAH, ZC3H13, ZFAND2A, ZFAND3, ZFAS1, ZFAT, ZFP2, ZFYVE16, ZKSCAN2

Set: AUTS2-binding genes (within 1kb), consensus taken from 2 ChIP-seq analyses.
